Set: DG(22:5(7Z,10Z,13Z,16Z,19Z)/20:2(11Z,14Z)/0:0)
Species: Homo sapiens
Database: Harmonizome dataset HMDB Metabolites of Enzymes
Link: http://www.hmdb.ca/metabolites/HMDB07747
Set type: metabolite
Association: protein-metabolite associations by manual literature curation
Measurement: association by literature curation

Genes (120):
AGK, AKAP13, ARAF, ARHGAP29, ARHGAP45, ARHGEF2, ARHGEF28, AWAT1, AWAT2, BRAF, CDC42BPA, CDC42BPB, CDC42BPG, CDIPT, CDS1, CDS2, CEL, CHN1, CHN2, CHPT1, CIT, DAGLA, DAGLB, DEF8, DGAT1,
DGAT2, DGAT2L6, DGKA, DGKB, DGKD, DGKE, DGKG, DGKH, DGKI, DGKK, DGKQ, DGKZ, GAL3ST1, GMIP, KSR1, KSR2, LIPC, LIPE, LIPF, LIPG, LPL, MOGAT1, MOGAT2, MOGAT3, MYO9A,
MYO9B, PCYT1A, PDZD8, PGS1, PITPNM1, PLCB1, PLCB2, PLCB3, PLCB4, PLCD1, PLCD3, PLCD4, PLCE1, PLCG1, PLCG2, PLCH1, PLCH2, PLCZ1, PLEKHM1, PLEKHM1P1, PLEKHM3, PLPP1, PLPP2, PLPP3, PNLIP,
PNLIPRP1, PNLIPRP2, PNLIPRP3, PNPLA2, PNPLA3, PNPLA4, PRKCA, PRKCB, PRKCD, PRKCE, PRKCG, PRKCH, PRKCI, PRKCQ, PRKCZ, PRKD1, PRKD2, PRKD3, RACGAP1, RAF1, RAPGEF2, RASGRP1, RASGRP2, RASGRP3, RASGRP4,
RASSF1, RASSF5, ROCK1, ROCK2, SGMS1, SGMS2, SNTG1, STAC, STAC2, STAC3, TNS2, TRPC3, TRPC6, TRPC7, UNC13A, UNC13B, UNC13C, VAV1, VAV2, VAV3
